Organism: Xenopus laevis
Source: Gene Ontology annotations
Aspect: biological process
Evidence codes: IEA electronic annotation

Genes annotated directly (1):
- cetp.L (cholesteryl ester transfer protein L homeolog): acts upstream of or within, IEA

GO term: very-low-density lipoprotein particle remodeling
The acquisition, loss or modification of a protein or lipid within a very-low-density lipoprotein particle, including the hydrolysis of triglyceride by hepatic lipase or lipoprotein lipase and the subsequent loss of free fatty acid.
Identifier: GO:0034372
Synonyms: VDL remodeling; VDL remodelling; very-low-density lipoprotein particle remodelling
Parent terms: is a triglyceride-rich lipoprotein particle remodeling
